Organism: Homo sapiens
Source: Enrichr library Rummagene transcription factors
Set type: gene sets mined from supplementary tables of open-access papers
Resource: https://rummagene.com/

Genes (48):
AGPAT3, ANKFY1, ANPEP, BICRA, CCDC85A, CCDC88C, CD302, CLEC12B, CRYGC, CTPS2, CTRL, CYP2U1, DDX27, DDX47, DNAJB11, DUSP18, EIF1AD, EIF3M, EIPR1, FCRLB, GPX1, IGF1R, KLHL30, LRFN4, LYG1,
MAF1, MED10, MLLT1, MOG, PER2, PHF6, PPP2R1B, RANBP9, RNF181, ROMO1, SH3BGRL3, SLC25A16, SLFN11, SLFN13, STX19, TRIO, VCPIP1, VPREB3, ZCCHC17, ZNF266, ZNF358, ZNF561, ZNF562

Gene list: PMC10245467-mmc3.pdf-61-MAFA MAFA
Study: PMC10245467
